Gene list: microtubule polymerization (GO:0046785)
Species: Caenorhabditis elegans
Database: WormEnrichr library GO Biological Process AutoRIF Predicted zscore
Set type: genes predicted for the term from their co-expression with genes already linked to it

Genes (200):
aap-1, age-1, ama-1, ani-1, anoh-2, apc-1, apc-17, apr-1, athp-1, atm-1, attf-3, B0511.12, baz-2, bltp-2, brf-1, C03E10.3, C09D4.4, C28A5.1, C32D5.10, C49F5.6, C50B6.3, C50F2.2, cam-1, capg-1, cbp-1,
ced-4, ceh-44, cfp-1, cip-2A, citk-2, clk-2, cnk-1, cnt-2, coh-1, crml-1, csk-1, cyk-4, D1044.6, daf-1, daf-19, dcap-2, dgk-4, dip-2, dna-2, dog-1, dpy-21, dpy-28, egl-27, ekl-6, emb-5,
F12F6.1, F23D12.2, F26F2.7, F37A4.6, F41H10.3, F55A12.5, gei-17, gei-6, gex-2, gex-3, gid-1, gldr-2, glp-1, gon-4, gpr-158, grld-1, gsox-1, hcp-1, hcp-6, him-1, hira-1, hmp-2, hsr-9, icp-1, ing-3,
ints-2, ints-7, isw-1, jmjd-2, kin-4, klp-19, lag-1, lat-1, lem-4, let-526, let-711, let-99, lex-1, lin-13, lin-5, lst-6, lsy-12, M04F3.5, mab-20, maco-1, magi-1, mcd-1, mcm-2, mcm-7, mel-28,
mep-1, mes-4, met-2, mig-38, mip-2, mrck-1, mre-11, mtm-3, mtm-6, nhr-20, nlr-1, noca-1, nop-1, npp-10, npp-21, npp-3, npp-6, npp-8, osm-1, par-3, phf-10, picc-1, pig-1, pis-1, pole-1,
ppm-1.D, pqe-1, pqn-59, pqn-65, prp-8, ptp-3, R09F10.3, rbr-2, rgr-1, rict-1, rig-4, rin-1, rrf-3, rsa-2, sax-3, sax-7, scc-1, scc-3, sdc-1, set-16, sftb-1, sin-3, smc-3, smc-4, smc-6,
smgl-2, snpc-4, snrp-200, spr-5, srgp-1, ssl-1, sumv-1, sup-17, sur-2, swsn-7, T04C9.1, T16G12.6, T28B11.1, taf-2, tam-1, tbc-8, ten-1, tim-1, tlk-1, tol-1, top-2, tra-2, trcs-2, trpp-9, trr-1,
ubq-1, ubr-5, ulp-2, unc-119, unc-26, unc-40, unc-71, vab-1, viln-1, vps-50, W05H9.2, wnk-1, xpo-1, Y106G6G.2, Y48G1C.8, Y50D7A.8, Y53F4B.9, Y53G8AL.1, Y77E11A.7, Y79H2A.3, zfp-1, ZK524.4, ZK688.5, ztf-18, ztf-8
